CD34+ common lymphoid progenitor cell, Bone marrow
Homo sapiens, CellMarker 2.0

Papers: Hematopoietic differentiation is characterized by a transient peak of entropy at a single-cell level. BMC biology 2022 (PMID 35260165)
Tissue: Bone marrow
Condition: normal

Marker genes (2):
- DNTT (DNA nucleotidylexotransferase): experiment (PMID 35260165)
- IGLL1 (immunoglobulin lambda like polypeptide 1): experiment (PMID 35260165)
